microRNA set: regionalization (GO:0003002)
Species: Mus musculus
Database: miEAA, GO Annotations indirect mature

microRNAs (4):
mmu-miR-291a-3p mmu-miR-294-5p mmu-miR-295-5p mmu-miR-7a-5p
